Organism: Xenopus tropicalis
Source: Alliance of Genome Resources disease annotations
Evidence codes: IEA electronic annotation

Associated genes (3):
- hgf (hepatocyte growth factor): marker via orthology, IEA based on HGF (Hsa)
- met (MET proto-oncogene, receptor tyrosine kinase): marker via orthology, IEA based on MET (Hsa)
- pten (phosphatase and tensin homolog): implicated via orthology, IEA based on PTEN (Hsa)

Further genes annotated to more specific terms (66):
alk, alkal1, alkal2, alox5ap, arc3, arid1a, arid1b, artn, atad5, bdnf, bglap, cav1, cdkn1a, cdkn2b, chaf1a, coq6, ercc2, fgfr1, gas7, gdnf, hif1a, igf1, igf1r, kdm4b, kdr,
kif1b, kit, lats2, lin28b, llgl1, llgl2, LOC100490072, LOC116412036, ltk, lztr1, mtfp1, mxi1, mycn, nf1, nf2, nkain2, nme2, nodal, nodal1, nodal2, nodal3.2, nodal3.4, nodal5, nodal5.4, nodal5.5,
nodal6, nsd1, ntrk1, pecam1, phox2b, prune1, scnn1a, serpine1, six1, smarcb1, snca, snrpe, tp53, tp73, vegfa, vegfb

Disease: peripheral nervous system neoplasm
A nervous system cancer that is located in the peripheral nervous system.
Identifier: DOID:1192
Synonyms: neoplasm of peripheral nerve; peripheral nerve neoplasm; peripheral nerve neoplasms; Peripheral Nerve Neoplasms, Benign; Peripheral Nerve Neoplasms, Malignant; Peripheral Nerve Neoplastic Infiltration
Parent terms: is a nervous system cancer; is a peripheral nervous system disease; is a Nervous System Neoplasms
Child terms with annotated genes: autonomic nervous system neoplasm (40); cranial nerve malignant neoplasm (2); peripheral nerve sheath neoplasm (16); Nerve Sheath Neoplasms (31)
